Organism: Canis lupus familiaris
Source: Gene Ontology annotations
Aspect: molecular function
Further genes annotated only to more specific terms: 1006
Evidence codes: IBA biological aspect of ancestor; IEA electronic annotation; ISS sequence or structural similarity

Genes annotated directly (4):
- ARID5B (AT-rich interaction domain 5B): enables, IBA; IEA; ISS
- ATMIN (ATM interactor): enables, IEA; IBA
- MEN1 (menin 1): enables, IEA; IBA
- NFKB1 (nuclear factor kappa B subunit 1): enables, ISS; IEA

Genes annotated directly: enables, IEA (156):
A0A8I3P0X2, A0A8I3S2G7, AGO1, ANKRD44, ASB10, ASH2L, ATF3, ATF4, ATF5, ATF6, ATOH7, BAHD1, BCOR, BRCA1, CBX4, CCNT1, CDK5RAP2, CDK9, CDX1, CEBPB, CHD3, CIART, CREB3L2, CREB3L3, CRY2,
CTCF, DDIT3, DHX36, DLX3, DLX5, DMTF1, E2F1, EGR1, ELK1, ERBB4, FEZF2, FOS, FOXA1, FOXA2, FOXA3, FOXC2, FOXF1, FOXI1, FOXJ1, FOXK1, FOXK2, FOXO3, GABPA, GATA1, GATA3,
GATA4, GATA5, GATA6, GFI1, GLI2, GLIS2, HDAC1, HHEX, HINFP, HMGB1, HMGB2, HNF1A, HNF1B, HNF4A, HNRNPL, HOXA13, HOXC13, IRF1, IRF2, IRF3, IRF4, IRF5, IRF6, IRF8, ISL1,
JUN, JUND, KCNH2, KDM5A, KLF1, KLF11, KLF15, KMT2D, LHX3, LOC609817, MACROH2A1, MACROH2A2, MAFK, MESP1, NFATC2, NFATC4, NFE2L2, NKX3-1, NR1D1, NR5A2, PBX1, POU2F2, PRDM1, PRDM16, PRDM5,
PROX1, RAD23B, RARA, RBBP5, RELA, RFX6, RNF10, RUNX1, RXRB, SMAD4, SMAD6, SOX10, SOX11, SOX12, SOX13, SOX17, SOX18, SOX4, SOX5, SOX6, SOX7, SP1, SPI1, STAT3, TAF2,
TAF7, TBP, TBX21, TCF7, TCF7L2, TFAP4, TFCP2, TFCP2L1, TFEB, THRA, TNF, TP53, TP63, WT1, XRCC5, XRCC6, YAP1, YY1, ZBED2, ZBED4, ZBED6, ZBTB14, ZBTB46, ZBTB8A, ZNF148,
ZNF174, ZNF217, ZNF263, ZNF281, ZNF579, ZNF639

Genes annotated directly: enables, IBA (23):
- ZNF467 (zinc finger protein 467)
- ZFP64 (ZFP64 zinc finger protein)
- ZNF319 (zinc finger protein 319)
- ZNF229 (zinc finger protein 229)
- ZNF484 (zinc finger protein 484)
- ZNF473 (zinc finger protein 473)
- ZNF782 (zinc finger protein 782)
- ZNF771 (zinc finger protein 771)
- POGZ (pogo transposable element derived with ZNF domain)
- ZNF227 (zinc finger protein 227)
- ZUP1 (zinc finger containing ubiquitin peptidase 1)
- ZNF786 (zinc finger protein 786)
- ZNF407 (zinc finger protein 407)
- LOC100855887 (zinc finger protein 226)
- ZNF142 (zinc finger protein 142)
- ZNF518A (zinc finger protein 518A)
- ZNF668 (zinc finger protein 668)
- LOC102156679 (zinc finger protein 850-like)
- PRDM10 (PR/SET domain 10)
- A0A8I3MUP8
- ZNF827 (zinc finger protein 827)
- ZNF770 (zinc finger protein 770)
- ZNF268 (zinc finger protein 268)

Genes annotated directly: enables, IBA; IEA (19):
AHR AHRR ARID4A ARID4B ARID5A BASP1 CTCFL FOXH1 FOXN1 GABPB1 GABPB2 LOC100682666 PER1 PER2 PER3 REST TBL1XR1 VSX1 ZNF513

Genes annotated directly: contributes to, IEA (5):
HAND1, HAND2, MSX1, NFYA, TCF12

Genes annotated directly: enables, ISS (5):
AR MSX2 PAX8 PPARG TFAP2B

GO term: transcription cis-regulatory region binding
Binding to a specific sequence of DNA that is part of a regulatory region that controls transcription of that section of the DNA. The transcribed region might be described as a gene, cistron, or operon.
Identifier: GO:0000976
Synonyms: transcription regulatory region sequence-specific DNA binding
Parent terms: is a transcription regulatory region nucleic acid binding; is a sequence-specific double-stranded DNA binding
Child terms with annotated genes: RNA polymerase II transcription regulatory region sequence-specific DNA binding (1126); cis-regulatory region sequence-specific DNA binding (1025); RNA polymerase III transcription regulatory region sequence-specific DNA binding (10); mitochondrial promoter sequence-specific DNA binding (2); core promoter sequence-specific DNA binding (26); transcription termination site sequence-specific DNA binding (2); intronic transcription regulatory region sequence-specific DNA binding (3); RNA polymerase I transcription regulatory region sequence-specific DNA binding (5); purine-rich negative regulatory element binding (2)
